microRNA set: CTB-89H12.4
Species: Homo sapiens
Database: miEAA, NPInter precursor

microRNAs (15):
- hsa-mir-107
- hsa-mir-150
- hsa-mir-181c
- hsa-mir-181d
- hsa-mir-191
- hsa-mir-194-2
- hsa-mir-206
- hsa-mir-222
- hsa-mir-30c-1
- hsa-mir-3138
- hsa-mir-320a
- hsa-mir-411
- hsa-mir-421
- hsa-mir-6807
- hsa-mir-6838
